microRNA set: ZNRF2
Species: Homo sapiens
Database: miEAA, miRTarBase mature

microRNAs (82):
hsa-miR-548ak, hsa-miR-548x-5p, hsa-miR-3680-3p, hsa-miR-424-5p, hsa-miR-548al, hsa-miR-4470, hsa-miR-450b-5p, hsa-miR-129-5p, hsa-miR-6764-3p, hsa-miR-4799-3p, hsa-miR-4448, hsa-miR-548ad-5p, hsa-miR-3973, hsa-miR-548n, hsa-miR-106a-3p, hsa-miR-100-5p, hsa-miR-646, hsa-miR-548aq-5p, hsa-miR-548b-5p, hsa-miR-507, hsa-miR-6838-5p, hsa-miR-4268, hsa-miR-6824-3p, hsa-miR-548k, hsa-miR-497-5p,
hsa-miR-548f-5p, hsa-miR-4274, hsa-miR-6861-5p, hsa-miR-548y, hsa-miR-548g-5p, hsa-miR-486-5p, hsa-miR-4524a-5p, hsa-miR-548au-5p, hsa-miR-15a-5p, hsa-miR-4720-5p, hsa-miR-548o-5p, hsa-miR-559, hsa-miR-503-5p, hsa-miR-548ab, hsa-miR-197-5p, hsa-miR-548d-5p, hsa-miR-1229-5p, hsa-miR-3128, hsa-miR-548ar-5p, hsa-miR-548ay-5p, hsa-miR-16-5p, hsa-miR-548i, hsa-miR-8054, hsa-miR-15b-5p, hsa-miR-330-5p,
hsa-miR-518c-5p, hsa-miR-5189-3p, hsa-miR-4519, hsa-miR-4524b-5p, hsa-miR-548aj-5p, hsa-miR-548a-5p, hsa-miR-103a-3p, hsa-miR-3191-5p, hsa-miR-4314, hsa-miR-548c-3p, hsa-miR-548c-5p, hsa-miR-5588-5p, hsa-miR-4328, hsa-miR-548as-5p, hsa-miR-548av-5p, hsa-miR-548ap-5p, hsa-miR-548h-5p, hsa-miR-557, hsa-miR-548l, hsa-miR-6868-5p, hsa-miR-548am-5p, hsa-miR-6772-3p, hsa-miR-548ae-5p, hsa-miR-6776-5p, hsa-miR-326,
hsa-miR-6722-5p, hsa-miR-548j-5p, hsa-miR-3132, hsa-miR-548w, hsa-miR-548bb-5p, hsa-miR-195-5p, hsa-miR-3675-3p
